# Autoimmune Colitis

Organism: Homo sapiens
Source: Harmonizome dataset DisGeNET Gene-Disease Associations
Set type: disease
Association: gene-disease associations curated from genetic association studies
Measurement: genetic association by data aggregation from genome-wide association and other genetic association studies

Genes (12):
CCL25, CCR9, CTLA4, DKK1, FOXP3, IL6, PRKCA, PRKCB, PRRT2, TCL1A, TCL1B, WAS

Link: https://www.disgenet.org/browser/0/1/0/C3888552
